rbm39
Homo sapiens, Harmonizome dataset GeneRIF Biological Term Annotations

RNA binding motif protein 39. This gene encodes a member of the U2AF65 family of proteins. The encoded protein is found in the nucleus, where it co-localizes with core spliceosomal proteins. It has been shown to play a role in both steroid hormone receptor-mediated transcription and alternative splicing, and it is also a transcriptional coregulator of the viral oncoprotein v-Rel. Multiple transcript variants have been observed for this gene. A related pseudogene has been identified on chromosome X. [provided by RefSeq, Aug 2011] (NCBI Entrez Gene Database, 9584)

Set type: biological term
Association: gene-biological term associations from literature-supported statements describing functions of genes
Measurement: association by literature curation

Genes (3):
DIDO1, RBM39, CSE1L
